Organism: Homo sapiens
Source: Enrichr library Cancer Cell Line Encyclopedia
Set type: genes highly expressed in a cancer cell line relative to other lines
Resource: https://portals.broadinstitute.org/ccle/home

Genes (321):
NSD3, USP37, LOC100506659, NOVA1, TRPM8, SHISA8, LOC728052, DDX5, INO80E, CALML3, DEUP1, LOC100507372, TMEM207, LOC284950, GNG4, LOC642924, TCERG1L, CCDC40, PON1, SAXO1, DGKB, NCALD, LOC100506930, ZDHHC15, DYDC2,
SCGN, TAS2R10, PCSK1, CTNNBIP1, LGALS14, KCNH8, LOC100506496, MT1G, ACRV1, ZBTB8B, LOC157381, PHF13, PROX1, FSIP2, WRAP73, MS4A8, INPPL1, ADGRB3, SPEN-AS1, PHF2, SNIP1, MAGOHB, SLCO1A2, LOC100129617, SLC7A9,
CXXC4, GRIN3A, DCAF12L2, LOC389023, TARDBP, WNT11, TMEM176B, MT3, TAL2, DRC1, SLC12A5, EPHA7, PIPOX, MFSD2A, GPR6, LOC100506730, LOC283481, ZNF684, PEX5L, LOC100130219, LOC147670, CDH12, FRK, KCTD16, WNK3,
GARRE1, SBK1, ODAD3, KIAA2013, KLK12, RIPPLY3, MYO3A, PIH1D2, CFAP43, TFF3, CLSPN, ATP4A, HOXB8, NDUFS5, LOC100128640, LOH12CR2, FAM167A-AS1, FAM3B, LOC100507353, LOC100128554, DDC, ZFP14, MIAT, CEP162, ADCYAP1,
TSPAN11, PAK5, HEPACAM2, INIP, LOC100505483, PROSER3, PEX14, DNALI1, LOC100507332, LOC100128098, FSD1L, CER1, NOL4, DYNLRB2, RIT2, LMO3, MARCHF11, NIPBL, AK7, PUM1, ECRG4, KCNA1, ASXL3, H1-5, TRIT1,
SYT4, ZNF345, LOC728024, AK9, DIRAS2, PPP1R36, PCDHB4, NKX2-1, SMC2, SV2B, RGS7, SPEN, LINC00242, ZNF681, CFAP91, RNF183, CASTOR3P, RIMS2, MORN5, IGFBP5, RAB12, OTULINL, TIGD3, CELF4, FLJ22184,
PPIEL, TEX55, RFX4, ZMAT4, CFAP95, CFAP74, ADAMTS18, NPHP4, CSRNP3, SLC35D3, MEAF6, PGAM2, RALGPS1, SAXO5, HFM1, CASZ1, RLN1, ASCL1, RLF, CEP104, PRR18, MTF1, CARD18, RPTOR, ZMPSTE24,
LOC100506207, TMEM61, TYMSOS, ADAMTSL2, DBH, ZNF571, DNAJC16, NKX2-1-AS1, FRAS1, DPF1, ZNF572, CABP4, EXO5, INSM1, CACFD1, IQCC, GRIN2C, RGR, CDH18, SFTA3, URB2, KCNB2, ZNF483, TMEM176A, EPHB1,
PATE2, LOC100507244, NR0B2, MYRIP, HOXB5, SALL3, BARX1, BEST3, GCM1, RSPH1, SPMIP6, MICAL2, SCGB1D2, CEL, NPTX1, LOC100505920, MCF2L2, LOC441869, DPP10, ENO1-AS1, KCNH7, PCDHB12, SMYD3, LHX2, MTMR9LP,
LOC100652860, MAK, NELL1, MDH1B, MAGEC1, ELF2, HABP2, SEMA6D, EFR3B, ST18, BMP8B, RNF186, EPB41L4A-DT, ERICH5, CACNA1A, ZSCAN20, HSPB9, LOC100132356, LOC100506161, DOK6, KSR2, ASB16-AS1, CA6, FARP2, MYCL,
CLDN5, NEB, LOC645321, PCSK2, RASD1, RIMKLA, KCNC1, AIRIM, GADD45G, TAS2R8, PTH2R, GHRH, COL2A1, ZNF708, MTOR, NEXMIF, COL22A1, AGO3, C1QTNF3, SCN2A, POLR2I, ZNF254, TAGLN3, GNAO1, LOC100505738,
LOC100505851, SLC25A34, SPZ1, FGF14, RASL11B, NECAB1, LOC100133311, CNTNAP2, KCNMB2, SH3GL2, NKAIN2, BSN, LOC404266, CFAP276, EXOSC10, H2AC16, FGF12, CALCB, CRABP1, LOC100506851, RMI1, CIMAP3, LOC100506245, SCN3A, ESPN,
NTF3, RPRM, ENTPD2, CHST1, LINC00261, ADGRV1, GRP, CBFA2T2, LOC440356, ELAVL4, ZFP69B, FLJ32063, PPIE, H2BC17, TMEM201, PER3, SMIM12, AHI1-DT, FAT3, CCDC30, KCNJ6

Gene set: CORL88 LUNG
